Organism: Homo sapiens
Source: Enrichr library CellMarker Augmented 2021
Set type: marker genes of a cell type
Resource: http://biocc.hrbmu.edu.cn/CellMarker/

Genes (102):
- ACAP1 (ArfGAP with coiled-coil, ankyrin repeat and PH domains 1)
- AOAH (acyloxyacyl hydrolase)
- ARHGAP15 (Rho GTPase activating protein 15)
- ARHGAP25 (Rho GTPase activating protein 25)
- ARHGAP30 (Rho GTPase activating protein 30)
- ARHGAP9 (Rho GTPase activating protein 9)
- BIN2 (bridging integrator 2)
- C16orf54 (chromosome 16 open reading frame 54)
- CCL4 (C-C motif chemokine ligand 4)
- CCR5 (C-C motif chemokine receptor 5)
- CD2 (CD2 molecule)
- CD247 (CD247 molecule)
- CD28 (CD28 molecule)
- CD300A (CD300a molecule)
- CD37 (CD37 molecule)
- CD3D (CD3 delta subunit of T-cell receptor complex)
- CD3E (CD3 epsilon subunit of T-cell receptor complex)
- CD3G (CD3 gamma subunit of T-cell receptor complex)
- CD4 (CD4 molecule)
- CD40LG (CD40 ligand)
- CD48 (CD48 molecule)
- CD5 (CD5 molecule)
- CD52 (CD52 molecule)
- CD53 (CD53 molecule)
- CD6 (CD6 molecule)
- CD84 (CD84 molecule)
- CST7 (cystatin F)
- CTLA4 (cytotoxic T-lymphocyte associated protein 4)
- CXCR3 (C-X-C motif chemokine receptor 3)
- CYTH4 (cytohesin 4)
- CYTIP (cytohesin 1 interacting protein)
- DOK2 (docking protein 2)
- DPEP2 (dipeptidase 2)
- EVI2B (ecotropic viral integration site 2B)
- GBP5 (guanylate binding protein 5)
- GIMAP1 (GTPase, IMAP family member 1)
- GIMAP4 (GTPase, IMAP family member 4)
- GIMAP5 (GTPase, IMAP family member 5)
- GIMAP6 (GTPase, IMAP family member 6)
- GIMAP7 (GTPase, IMAP family member 7)
- GMFG (glia maturation factor gamma)
- GNLY (granulysin)
- GPR171 (G protein-coupled receptor 171)
- GPR183 (G protein-coupled receptor 183)
- GPR65 (G protein-coupled receptor 65)
- GZMA (granzyme A)
- GZMB (granzyme B)
- HAVCR2 (hepatitis A virus cellular receptor 2)
- HCST (hematopoietic cell signal transducer)
- ICOS (inducible T cell costimulator)
- IKZF1 (IKAROS family zinc finger 1)
- IL10RA (interleukin 10 receptor subunit alpha)
- IL12RB1 (interleukin 12 receptor subunit beta 1)
- IL16 (interleukin 16)
- IL2RA (interleukin 2 receptor subunit alpha)
- IL2RG (interleukin 2 receptor subunit gamma)
- ITGAL (integrin subunit alpha L)
- ITGB2 (integrin subunit beta 2)
- ITK (IL2 inducible T cell kinase)
- JAML (junction adhesion molecule like)
- LAIR1 (leukocyte associated immunoglobulin like receptor 1)
- LCP2 (lymphocyte cytosolic protein 2)
- LSP1 (lymphocyte specific protein 1)
- LST1 (leukocyte specific transcript 1)
- LTB (lymphotoxin beta)
- LY9 (lymphocyte antigen 9)
- MYO1F (myosin IF)
- MYO1G (myosin IG)
- NCF4 (neutrophil cytosolic factor 4)
- NCKAP1L (NCK associated protein 1 like)
- NKG7 (natural killer cell granule protein 7)
- P2RY10 (P2Y receptor family member 10)
- PARVG (parvin gamma)
- PIK3R5 (phosphoinositide-3-kinase regulatory subunit 5)
- PLEK (pleckstrin)
- PRF1 (perforin 1)
- PSTPIP1 (proline-serine-threonine phosphatase interacting protein 1)
- PTPN7 (protein tyrosine phosphatase non-receptor type 7)
- PTPRC (protein tyrosine phosphatase receptor type C)
- PYHIN1 (pyrin and HIN domain family member 1)
- RASAL3 (RAS protein activator like 3)
- SASH3 (SAM and SH3 domain containing 3)
- SELL (selectin L)
- SELPLG (selectin P ligand)
- SH2D1A (SH2 domain containing 1A)
- SIRPG (signal regulatory protein gamma)
- SLA (Src like adaptor)
- SLAMF1 (signaling lymphocytic activation molecule family member 1)
- SLAMF6 (SLAM family member 6)
- SNX20 (sorting nexin 20)
- TAGAP (T cell activation RhoGTPase activating protein)
- TBC1D10C (TBC1 domain family member 10C)
- TBX21 (T-box transcription factor 21)
- TIPE2 (TNF alpha induced protein 8 like 2)
- TNFRSF1B (TNF receptor superfamily member 1B)
- TNFSF8 (TNF superfamily member 8)
- TRAC (T cell receptor alpha constant)
- TRAF3IP3 (TRAF3 interacting protein 3)
- TRAT1 (T cell receptor associated transmembrane adaptor 1)
- TRBC1 (T cell receptor beta constant 1)
- UBASH3A (ubiquitin associated and SH3 domain containing A)
- ZAP70 (zeta chain of T cell receptor associated protein kinase 70)

Gene set: FOXP3+ Natural Regulatory T (Treg) cell:Blood
